ARNTL (basic helix-loop-helix ARNT like 1)
Homo sapiens, ChEA3 tissue library, breast

Content: genes co-expressed with the factor in samples of this tissue

Co-expressed genes (300):
IL18, RGS20, RAET1E, MCF2, TNS4, SERPINB8, BNC1, AVPI1, ANXA8, CAB39, SDCBP2, QRFPR, FAS, SLC9B2, DUSP11, B3GNT5, NDEL1, ZBED2, MYO1E, TGFBI, IL20RB, COPS8, OSBP2, HNRNPA1P33, STK17A,
ANXA8L1, PRKAG2, KRT87P, F3, CTB-60B18.23, TTLL11, S100A2, COL4A6, ROS1, VPS4B, PTK2B, TFB2M, PPTC7, KRT81, FASTKD1, GJB4, DUSP7, ADAM21, SERPINB5, GNA15, RNASE7, ABLIM3, GPR87, HOXA1, FSTL3,
GJB5, TRNP1, RTTN, DSE, RNF145, TRMT6, FKBP5, NDFIP2, TNFRSF10A, RRAS2, EPGN, KLF5, CSTA, SPESP1, ADRB2, TGM1, RP1-95L4.4, AK4P1, NTF4, SLC20A1, SGMS2, TIPARP, CD109, SOWAHC, ELL2,
OPN3, COPS2, ERVMER34-1, PON2, SLC16A1, DGKA, ABCB10, ANKRD2, S100A3, MEX3C, DLK2, TRIM35, SHLD2P3, SLC30A1, IL1A, HADHB, TLCD3A, RAB9A, KRT17, FOXC2, PLEK2, CLTB, UBLCP1, SLC22A15, C1orf116,
DNER, GLRX3, KRT5, S100A14, LTA4H, KRT6A, GJB3, GNPDA2, EOGT, SGPP2, NKX2-5, CAV1, BBS7, GAST, SULT1E1, NIPAL1, PAQR5, PPP1R14C, SNAI2, SH2D2A, INSC, MAP2K1, KLF13, CTB-60B18.22, GSTP1,
BLZF1, CTC-428G20.1, TBC1D19, PITPNM3, ARL14, TLL1, FGD4, ETF1, IRX4, NEMP2, PTGES, KCTD4, KCTD9, FBXW10B, UPP1, HSPA4L, YIPF5, ANGPTL4, MIPEP, C11orf91, SHC1, KLHL2, KDSR, TIGAR, ADSS2,
RECQL, CREG1, CTB-60B18.15, PPP3CC, TRIM29, MARVELD1, ANXA2, CLMP, NAE1, PHLDB2, BIVM-ERCC5, RP5-862P8.2, CHM, AVEN, CAMSAP2, IRF6, PROSER2, SLC35D1, LAMB3, MT1E, DCUN1D5, TGFA, ADGRA3, POP1, ALDH3A1,
MPZL2, JAZF1, CASP1, FH, MAT2B, TMX3, OR1F1, VDAC1, RPL22L1, MOCOS, PKP2, CTSC, PERP, FERMT1, TNFRSF10D, HSF2BP, EXOSC3P1, MT2A, CGB8, SKIC3, PLXNA2, SLC44A5, SACK1G, ELOVL4, PNLIPRP3,
PAK6, PPP4R1, CFAP97, FAM218A, PTPRE, ANXA1, CGB7, SLC6A15, AIDA, CDH16, TIMM17A, VGLL3, KYAT3, TRBV11-3, GM2A, CCDC51, SLC27A6, DCAF17, S100A10, OR2AG2, SQOR, RP11-443P15.2, RAB38, GSDME, TRMT11,
DCTN6, RP11-598P20.5, DSG2, CNTNAP3P2, ALS2CL, KATNBL1, NMU, HMGB3P8, STRAP, CYP27B1, ARV1, PROCR, KRT7, CGB5, MYO1B, FASTKD2, FAM135A, TBC1D2, PGAP4, TMTC1, SPRYD7, C1orf74, SEPTIN10, DSG3, SMYD2,
ABTB3, TNP2, CAPRIN2, ZC3H12C, GOT2P3, SCEL, SOX15, HARS1, MIOS, LUZP1, SLC18B1, MYC, AHNAK2, MTMR6, ZBTB38, FAM114A2, FBXO38, RPE65, RAB7B, WDFY2, ASCC3, NOP16, EMP1, JHY, CASP1P2,
NETO2, S100A16, FBXO39, CSNK1G3, DDIT4, LARS2, AC073135.4, HS6ST2, RP11-340I6.5, TM7SF3, UBE2D3, TNFRSF10B, ADH5, DESI2, HES2, RAET1G, STIMATE, LY6K, PRRG1, ARPC2, TMPRSS11F, PID1, RWDD4, SLC20A2, MBD2
